Cell type: DG_203, allen brain
Species: Homo sapiens
Database: Human Reference Atlas ASCT+B tables
Located in: hippocampal gyrus (formation)
Organ: allen brain
References: Siletti, Kimberly et al. 2022. "Transcriptomic diversity of cell types across the adult human brain." bioRxiv. https://doi.org/10.1101/2022.10.12.511898; https://doi.org/10.1101/2022.10.12.511898

Gene markers (3):
- LINC02248 (long independently transcribed non-coding RNA 2248)
- RP11-484N11.1
- ST18 (ST18 C2H2C-type zinc finger transcription factor)
